neurotrophin TRK receptor signaling pathway
Danio rerio, Gene Ontology annotations

The series of molecular signals initiated by neurotrophin binding to its receptor on the surface of a target cell where the receptor possesses tyrosine kinase activity, and ending with the regulation of a downstream cellular process, e.g. transcription.

Identifier: GO:0048011
Synonyms: tropomyosin-receptor-kinase signaling
Parent terms: is a cell surface receptor protein tyrosine kinase signaling pathway; is a neurotrophin signaling pathway
Aspect: biological process
Evidence codes: IEA electronic annotation

Genes annotated directly (1):
- akt1s1 (AKT1 substrate 1 (proline-rich)): involved in, IEA
